Organism: Homo sapiens
Source: Harmonizome dataset GEO Signatures of Differentially Expressed Genes for Diseases
Set type: disease perturbation
Association: gene-disease associations by differential expression of gene following disease perturbation
Measurement: gene expression by microarray

Increased expression (300):
AK4, GM2A, NFKBIA, FOSB, NR4A1, DNAAF10, SC5D, DDIT4, BLOC1S1, NEDD9, MCRS1, REEP5, ACTG1, ERRFI1, CCN3, SSTR2, PTCD3, EGR2, ATF3, KLF10, PDS5B, FEZ1, EPHB6, METTL8, PHYH,
MIDN, STX7, GAD1, CAVIN2, ACVR2B, USP9X, RBMX, SF3A3, GLTP, SYNJ2BP, PLK2, EIF2AK4, BTG2, WDR26, PRDX2, PPT2, SAT1, EXOC7, YIPF1, FGGY, PCF11, ARMCX2, ILK, GALK2, FRMD6,
F3, CEBPB, LXN, KIT, WDFY2, TMEM183A, PNKD, ANKRD33B, STMN4, RAB11B, RAE1, ITGB1BP1, AMZ2, RCOR2, FOS, RASL11B, INPP5F, MRPL48, TNIP1, ABCE1, NOC4L, ST6GALNAC5, LYRM2, CLTC, SERBP1,
LITAF, UBE2V2, CEBPD, LTAP1, CD9, GPX4, TSPAN6, UBE2D3, STK40, ELAC2, SRGAP2, SKAP2, NSDHL, LBP, YTHDF1, CCT2, KRT12, KGD4, CLIC4, GADD45B, DGCR2, ANTKMT, CCNDBP1, FXYD1, ALLC,
KLF9, CNPY2, SFR1, WBP2, LONP1, IGBP1, POLR2D, QRSL1, RIT1, API5, PRUNE1, RAMP3, ATP2A2, TST, SGK1, TXNIP, COPS4, PIM3, JUNB, GPR37L1, UBC, AGPAT5, CA2, COMT, MEST,
TUBB6, SPTLC2, TCERG1, CRYZ, PTPRE, HACL2, CPSF3, STMN2, PHKG1, AMFR, OCIAD1, SDHB, MAP4K1, MRPS18A, MYT1L, APRT, LEPROT, RPL21, ALDH1A1, PTGS2, SLBP, NEK6, NDUFB8, NDUFA13, SEC16A,
DPF2, BBLN, EFNB3, UTP18, CLPP, SULT2B1, PSME2, BGN, CCDC12, MYO6, GRPEL2, DNAJA2, SNRPB2, RASD1, HTR5A, PLAA, CLOCK, RPAP1, HNRNPC, SELPLG, CCN2, COL19A1, ZC3H11A, HMGCS1, PHF5A,
CD74, PPAN, S100B, WNT3, TXNDC12, IL27RA, CDK18, TMED10, TIPARP, BTF3, CUL1, TAMM41, TBC1D1, TUBA4A, PTPRZ1, POT1, MSN, PPP1R2, SLC35A1, MDH2, SEPHS2, PPP2R2A, ETF1, COL10A1, WWP2,
RSU1, DUSP1, PIGQ, CORT, TACR2, EMP1, JUN, PLXND1, TOX4, SOS1, MRPS15, MDK, RYR3, ZAN, CD59, VPS53, USE1, AGAP1, NKAIN1, SELENOV, FSHR, IMMT, WNT8A, CDKN1A, RASAL1,
MTM1, CCN1, MCM3, ERMP1, MDFIC, CMTM7, NECAP1, DIPK1B, EIF3K, TRPM1, LARP1, PPA1, IER2, CSE1L, PER1, GATA2, BACH1, BCAP29, HLA-DRA, DHODH, HMOX2, GSTO1, SEPTIN7, ENPEP, TMEM268,
RPL27A, ETFB, THBS1, IDH1, NDRG1, FRMD8, ROCK1, SURF1, SELENOK, NDUFA10, PRSS23, SH3PXD2A, ZCCHC3, COPS5, LAMA5, BHLHE40, RCN1, NCOA3, SCG5, BRK1, TCEAL9, APAF1, RFC1, SLC23A2, RB1,
POLB, FGFR2, IKBKG, TNFSF12, FRMD5, NDUFA11, GCSH, CKAP5, RGS2, DAZ2, DAB2, ELL2, EGR1, RPL10A, PRMT2IP, SSPOP, CASP3, ACTB, PDXK, PEX2, ZNF148, CELA1, LIG1, EXOSC4, SSR2

Decreased expression (300):
ZNF598, BECN1, PCBP2, RALBP1, WDR81, DCAF1, DLX5, ADCY9, SOX18, H2AZ2, RERE, RNF145, SNRNP25, INTS5, ID3, CTNND2, GTF3C1, ZBTB45, NUP107, CDC42SE1, CPSF7, IRF8, CA14, UNC50, ZNF35,
KANSL2, IRGM, PNPLA2, CDAN1, CAMK2B, INTS3, MRPL28, CCNL2, FLOT1, UBE2K, CDC23, LANCL1, NUP50, NANS, RAF1, TULP3, RPIA, ELMOD3, POU2F1, FLCN, MRTFA, PERP, PHTF1, KLF6, JAM3,
LSM1, PGM1, WRNIP1, TGDS, ECPAS, MINDY1, RNF34, RNASEH2C, ATXN7L3, SETD6, TBK1, TSPAN33, KIFAP3, TMTC2, UNCX, NAA40, STK11, SRRT, PROS1, POR, RRP1B, PHC1, CARHSP1, TFCP2L1, FBXO21,
INPPL1, SLC20A1, FLII, FRAT2, ST8SIA5, RCAN3, GUSB, DTYMK, UBN1, NGRN, WNK2, C9orf72, MDN1, MAPK14, USP39, ATF5, DYNLRB1, ADAM9, TMEM179B, TWSG1, CD300C, RGS19, IL10RB, AOC3, ITPK1,
ARHGAP39, DIAPH1, TMEM43, YPEL3, SLC11A2, ARHGEF25, CCNC, SEMA4F, MSH2, GOLGA5, SMARCAD1, MRPL45, SREBF1, TRIM11, XPO1, SNIP1, ERO1A, ADPRM, SPATA13, SORBS1, JMJD6, MRPL43, CRLF3, CLK1, CASP2,
TNK2, DOCK5, MED23, EZH2, CLK2, RNF166, ZNF703, TRAPPC14, GCNA, NT5DC2, WDR13, TAF1A, MYORG, ATP6V1H, DUSP11, ARF1, MAN2C1, UGDH, BUB3, UNC119, KMT5A, TGFB3, EXT1, SLC25A28, LSM14A,
TRIM59, MOB1B, SHE, RAMP2, H2BC10, IARS1, CRNKL1, BCAN, SCMH1, LMNB2, SPOP, NEFH, SNX1, SH2B3, TNFRSF1A, DCAF8, ZFP90, TSNAX, TPD52L2, OSBP, STARD7, ATP6V0E1, NKIRAS1, NAA38, EPOP,
MRPS22, NPC1, TADA1, HIBADH, IFI16, NMD3, BRD8, PHF12, HERC1, PTPN21, PRKACB, FGFR1, C12orf57, HSPB2, HLA-DMA, CHRNE, KLF5, RGL2, SLC25A39, TYSND1, KIAA0930, PSMG1, AP3M1, GFER, VRK3,
TOP3B, PRELID3B, MAF1, FOXRED1, DDC, BYSL, COPS7B, PTTG1, HTT, ASH1L, LPIN1, MAN2A1, TBX6, SPOCK2, MSL1, CASP8AP2, COMTD1, GTF2A1, ZBTB46, ERN2, TESK1, HNRNPM, SFXN2, NCOA1, MAN1A1,
SLC50A1, PRPSAP1, SPRYD4, CAD, ZFR, GPAM, MED20, ENG, ANGEL2, ALDH2, H2BC1, CTCF, VWF, ERO1B, FKBP4, NDE1, SS18, EI24, XPOT, HP1BP3, ASB6, ANKRD10, TIMCC, SCD, PSME3IP1,
TRIO, DDX51, NCOR2, ITM2C, RCSD1, GTF2H1, EMG1, PNRC2, NXN, LCT, SNX9, ZNFX1, RPS19, CFTR, GCK, IFT70B, DICER1, TMEM121B, BLTP3A, PABPC1, RCBTB1, SNRPD3, MED12, ENAH, TXNRD1,
SMPD1, GNA13, NRAS, ZMYND8, TIMM23, NCBP1, TIAL1, SLC6A4, YIPF4, POLR1B, CITED2, GARS1, HIVEP1, RPP14, RPA3, MEA1, SART3, BANP, RSPO2, UIMC1, TUSC2, ANLN, SERPINB6, NEDD8, LAMTOR3

Gene set: Generalized seizures_Brain_GSE6614
Study: GSE6614
Link: http://www.ncbi.nlm.nih.gov/geo/query/acc.cgi?acc=GSE6614
